GO term: T cell mediated cytotoxicity
Species: Sus scrofa
Database: Gene Ontology annotations
Description: The directed killing of a target cell by a T cell through the release of granules containing cytotoxic mediators or through the engagement of death receptors.
Identifier: GO:0001913
Synonyms: T cell mediated apoptosis; T cell mediated cell death; T cell mediated cell killing; T lymphocyte mediated cytotoxicity; T-cell mediated apoptosis; T-cell mediated cell death
Parent terms: is a leukocyte mediated cytotoxicity; is a T cell mediated immunity
Child terms with annotated genes: cytotoxic T cell degranulation (3)
Aspect: biological process
Evidence codes: IBA biological aspect of ancestor; IEA electronic annotation; ISS sequence or structural similarity

Genes annotated directly (4):
- CTSH (cathepsin H): involved in, ISS; IEA
- PRF1 (perforin 1): involved in, IBA
- CTSC (cathepsin C): involved in, IEA
- EMP2 (epithelial membrane protein 2): involved in, IEA

Further genes annotated to more specific terms (3):
- STX11 (syntaxin 11)
- STXBP2 (syntaxin binding protein 2)
- VAMP8 (vesicle associated membrane protein 8)
